Organism: Xenopus tropicalis
Source: Alliance of Genome Resources disease annotations
Evidence codes: IEA electronic annotation

Associated genes (19):
- jun (jun proto-oncogene): marker via orthology, IEA based on JUN (Hsa)
- ptges (prostaglandin E synthase): marker via orthology, IEA based on PTGES (Hsa)
- mapk1 (mitogen-activated protein kinase 1): implicated via orthology, IEA based on MAPK1 (Hsa)
- angpt1 (angiopoietin 1): marker via orthology, IEA based on ANGPT1 (Hsa)
- pdcd10 (programmed cell death 10): marker via orthology, IEA based on PDCD10 (Hsa)
- tgfbr3 (transforming growth factor beta receptor III): marker via orthology, IEA based on TGFBR3 (Hsa)
- irf1 (interferon regulatory factor 1): implicated via orthology, IEA based on Irf1 (Rno)
- arid1a (AT-rich interaction domain 1A): implicated via orthology, IEA based on ARID1A (Hsa)
- gpx3 (glutathione peroxidase 3): marker via orthology, IEA based on Gpx3 (Rno)
- pik3r1 (phosphoinositide-3-kinase regulatory subunit 1): implicated via orthology, IEA based on PIK3R1 (Hsa)
- kras (KRAS proto-oncogene, GTPase): implicated via orthology, IEA based on Kras (Rno)
- ebag9 (estrogen receptor binding site associated, antigen, 9): marker via orthology, IEA based on EBAG9 (Hsa)
- bet1l (Bet1 golgi vesicular membrane trafficking protein like): marker via orthology, IEA based on BET1L (Hsa)
- tp53 (tumor protein p53): implicated via orthology, IEA based on TP53 (Hsa) | marker via orthology, IEA based on TP53 (Hsa)
- arc3 (amphibian RCA protein 3): marker via orthology, IEA based on CD55 (Hsa)
- foxo3 (forkhead box O3): marker via orthology, IEA based on FOXO3 (Hsa)
- axin2 (axin 2): implicated via orthology, IEA based on AXIN2 (Hsa)
- tsg101 (tumor susceptibility 101): implicated via orthology, IEA based on TSG101 (Hsa)
- rrm2.2 (ribonucleotide reductase M2, gene 2): implicated via orthology, IEA based on Rrm2 (Rno)

Further genes annotated to more specific terms (2):
brca2 pole

Disease: endometrial adenocarcinoma
An endometrial carcinoma that derives from epithelial cells of glandular origin.
Identifier: DOID:2870
Synonyms: adenocarcinoma of endometrium; adenocarcinoma of the endometrium; adenocarcinoma of uterus; EEC; endometrial adenoacanthoma; endometrial endometrioid adenocarcinoma
Parent terms: is a adenocarcinoma; is a Endometrioid Carcinomas
Child terms with annotated genes: endometrial serous adenocarcinoma (2)
